# PD173074

Organism: Homo sapiens
Source: DGIdb

Targets (8):
- ATXN2 (ataxin 2): DTC
- FGFR1 (fibroblast growth factor receptor 1): CIViC, JAX-CKB
- FGFR2 (fibroblast growth factor receptor 2): CIViC, JAX-CKB
- FGFR3 (fibroblast growth factor receptor 3): CIViC, JAX-CKB
- HRAS (HRas proto-oncogene, GTPase): JAX-CKB
- IDH1 (isocitrate dehydrogenase (NADP(+)) 1): DTC
- SRC (SRC proto-oncogene, non-receptor tyrosine kinase): TTD
- YES1 (YES proto-oncogene 1, Src family tyrosine kinase): DTC
